SEMA5B (Homo sapiens): relations recorded in MSigDB transcription factor motif sets

SEMA5B has its expression controlled by CUX1; DDIT3; FOXA1; FOXD1; FOXO4; IRF1; LEF1; LHX3; PAX4; PITX2; POU2F1; POU3F1; RFX1; TLX2; VSX1.